Organism: Drosophila melanogaster
Source: FlyBase gene groups

Members (8):
ACC, Adss, Ass, Ctps, e, Hcs, Naprt, pug

Gene group: Unclassified carbon-nitrogen ligases (OCNLIG)
Identifier: FBgg0000843
Parent terms: subgroup of Carbon-nitrogen ligases (CNLIG)
